Cell type: Lamina propria fibroblast, prostate female
Species: Homo sapiens
Database: Human Reference Atlas ASCT+B tables
Located in: stromal cell of female urethra
Organ: prostate female
References: DOI: 10.1002/path.5751

Gene markers (3):
- PDGFRA (platelet derived growth factor receptor alpha)
- PWRN1 (Prader-Willi region non-protein coding RNA 1)
- SCN11A (sodium voltage-gated channel alpha subunit 11)
